CORTISTATIN-14
Homo sapiens, DGIdb

Targets (6):
- MRGPRX2 (MAS related GPR family member X2): agonist; GuideToPharmacology
- SSTR1 (somatostatin receptor 1): agonist; GuideToPharmacology
- SSTR2 (somatostatin receptor 2): agonist; GuideToPharmacology
- SSTR3 (somatostatin receptor 3): agonist; GuideToPharmacology
- SSTR4 (somatostatin receptor 4): agonist; GuideToPharmacology
- SSTR5 (somatostatin receptor 5): agonist; GuideToPharmacology
